Relations of Homo sapiens C1QTNF9 in curated interaction databases, through Pathway Commons

C1QTNF9 interacts with ACTC1 (IntAct/BioGRID) [PMID 23414517]; ADIPOQ (IntAct) [PMID 19666007]; AMPD1 (IntAct/BioGRID) [PMID 23414517]; APPL1 (IntAct/BioGRID) [PMID 23414517]; C1QL1 (IntAct/BioGRID) [PMID 26186194, 28514442, 33961781]; C1QL4 (BioGRID) [PMID 33961781]; C1QTNF9B (IntAct/BioGRID) [PMID 19666007, 26186194, 28514442, 33961781]; CAPN3 (IntAct/BioGRID) [PMID 23414517]; COL12A1 (BioGRID) [PMID 33961781]; COL14A1 (IntAct/BioGRID) [PMID 26186194, 28514442, 33961781]; COL18A1 (IntAct/BioGRID) [PMID 26186194, 28514442, 33961781]; COL2A1 (IntAct/BioGRID) [PMID 26186194, 28514442, 33961781]; COL4A2 (BioGRID) [PMID 26186194]; COL6A1 (IntAct/BioGRID) [PMID 26186194, 28514442, 33961781]; COL6A2 (IntAct/BioGRID) [PMID 26186194, 28514442, 33961781]; COLGALT2 (IntAct/BioGRID) [PMID 26186194, 28514442, 33961781]; DENND4A (IntAct/BioGRID) [PMID 23414517]; DHRS4 (IntAct/BioGRID) [PMID 26186194, 28514442, 33961781]; DST (IntAct/BioGRID) [PMID 23414517]; EIF4G2 (IntAct/BioGRID) [PMID 23414517]; EMILIN1 (BioGRID) [PMID 33961781]; GYG1 (IntAct/BioGRID) [PMID 23414517]; HSPA5 (BioGRID) [PMID 33961781]; LARP4B (IntAct/BioGRID) [PMID 23414517]; METAP2 (BioGRID) [PMID 26186194, 33961781].
C1QTNF9 interacts with MYBPC1 (IntAct/BioGRID) [PMID 23414517]; MYOM1 (IntAct/BioGRID) [PMID 23414517]; NAP1L1 (IntAct/BioGRID) [PMID 23414517]; NDUFS1 (IntAct/BioGRID) [PMID 23414517]; OGA (IntAct/BioGRID) [PMID 26186194, 28514442, 33961781]; P3H3 (IntAct/BioGRID) [PMID 26186194, 28514442, 33961781]; PHKA1 (IntAct/BioGRID) [PMID 26186194, 28514442, 33961781]; RDX (IntAct/BioGRID) [PMID 23414517]; TSNAX (IntAct/BioGRID) [PMID 26186194, 28514442, 33961781]; TTN (IntAct/BioGRID) [PMID 23414517]; UTRN (IntAct/BioGRID) [PMID 23414517]; ZNF407 (IntAct/BioGRID) [PMID 23414517].